Organism: Rattus norvegicus
Source: Alliance of Genome Resources disease annotations
Evidence codes: IEA electronic annotation; IEP expression pattern

Associated genes (95):
- Il4 (interleukin 4): marker via orthology, IEA based on IL4 (Hsa)
- Csf1 (colony stimulating factor 1): marker, IEP PMID:22700848
- Eln (elastin): implicated via orthology, IEA based on ELN (Hsa)
- Bdnf (brain-derived neurotrophic factor): marker via orthology, IEA based on BDNF (Hsa)
- Vwf (von Willebrand factor): marker via orthology, IEA based on VWF (Hsa)
- Igfbp3 (insulin-like growth factor binding protein 3): marker via orthology, IEA based on IGFBP3 (Hsa)
- Esr2 (estrogen receptor 2): implicated via orthology, IEA based on ESR2 (Hsa)
- Icam1 (intercellular adhesion molecule 1): marker via orthology, IEA based on ICAM1 (Hsa)
- Hnrnpl (heterogeneous nuclear ribonucleoprotein L): implicated via orthology, IEA based on HNRNPL (Hsa)
- Il13ra1-ps1 (interleukin 13 receptor subunit alpha 1, pseudogene 1): implicated via orthology, IEA based on IL13RA1 (Hsa)
- Il2 (interleukin 2): marker via orthology, IEA based on IL2 (Hsa)
- Col1a1 (collagen type I alpha 1 chain): marker via orthology, IEA based on COL1A1 (Hsa)
- Edn1 (endothelin 1): marker via orthology, IEA based on EDN1 (Hsa)
- Il13 (interleukin 13): marker via orthology, IEA based on IL13 (Hsa)
- Hmgb1-ps34 (high mobility group box 1, pseudogene 34): marker via orthology, IEA based on HMGB1 (Hsa)
- Cxcl16 (C-X-C motif chemokine ligand 16): marker via orthology, IEA based on CXCL16 (Hsa)
- Il27ra (interleukin 27 receptor subunit alpha): marker via orthology, IEA based on IL27RA (Hsa)
- Cx3cr1 (C-X3-C motif chemokine receptor 1): marker via orthology, IEA based on CX3CR1 (Hsa)
- Clu (clusterin): marker via orthology, IEA based on CLU (Hsa)
- Il13ra1 (interleukin 13 receptor subunit alpha 1): implicated via orthology, IEA based on IL13RA1 (Hsa)
- Vegfa (vascular endothelial growth factor A): marker via orthology, IEA based on VEGFA (Hsa)
- F2 (coagulation factor II, thrombin): marker via orthology, IEA based on F2 (Hsa)
- Muc1 (mucin 1, cell surface associated): marker via orthology, IEA based on MUC1 (Hsa)
- Fosl2 (FOS like 2, AP-1 transcription factor subunit): implicated via orthology, IEA based on Fosl2 (Mmu)
- Ngf (nerve growth factor): marker via orthology, IEA based on NGF (Hsa)
- Tgfbr1 (transforming growth factor, beta receptor 1): implicated via orthology, IEA based on Tgfbr1 (Mmu)
- Mmp3 (matrix metallopeptidase 3): marker via orthology, IEA based on MMP3 (Hsa) | implicated via orthology, IEA based on MMP3 (Hsa)
- Ace (angiotensin I converting enzyme): marker via orthology, IEA based on ACE (Hsa)
- Pf4 (platelet factor 4): marker via orthology, IEA based on PF4 (Hsa)
- Il1b (interleukin 1 beta): implicated via orthology, IEA based on IL1B (Hsa)
- Esr1 (estrogen receptor 1): implicated via orthology, IEA based on ESR1 (Hsa)
- Mmp1 (matrix metallopeptidase 1): marker via orthology, IEA based on MMP1 (Hsa)
- F11r (F11 receptor): marker via orthology, IEA based on F11R (Hsa)
- Gstm1 (glutathione S-transferase mu 1): implicated via orthology, IEA based on GSTM1 (Hsa)
- C3 (complement C3): marker via orthology, IEA based on C3 (Hsa)
- Il6 (interleukin 6): marker via orthology, IEA based on IL6 (Hsa)
- Agt (angiotensinogen): marker via orthology, IEA based on AGT (Hsa)
- Jam3 (junctional adhesion molecule 3): marker via orthology, IEA based on JAM3 (Hsa)
- Notch4 (notch receptor 4): implicated via orthology, IEA based on NOTCH4 (Hsa)
- Il27 (interleukin 27): marker via orthology, IEA based on IL27 (Hsa)
- Cxcl9 (C-X-C motif chemokine ligand 9): marker via orthology, IEA based on CXCL9 (Hsa)
- Hmgb1 (high mobility group box 1): marker via orthology, IEA based on HMGB1 (Hsa)
- Cx3cl1 (C-X3-C motif chemokine ligand 1): marker via orthology, IEA based on CX3CL1 (Hsa)
- Ptpn22 (protein tyrosine phosphatase, non-receptor type 22): implicated via orthology, IEA based on PTPN22 (Hsa)
- Rbp4 (retinol binding protein 4): marker via orthology, IEA based on RBP4 (Hsa)
- Lta (lymphotoxin alpha): implicated via orthology, IEA based on LTA (Hsa)
- Cxcl10 (C-X-C motif chemokine ligand 10): marker via orthology, IEA based on CXCL10 (Hsa)
- Ccr6 (C-C motif chemokine receptor 6): marker via orthology, IEA based on CCR6 (Hsa)
- Kdr (kinase insert domain receptor): marker via orthology, IEA based on KDR (Hsa)
- Ccl2 (C-C motif chemokine ligand 2): marker via orthology, IEA based on CCL2 (Hsa)
- Anxa5 (annexin A5): implicated via orthology, IEA based on ANXA5 (Hsa)
- Cfb (complement factor B): marker via orthology, IEA based on CFB (Hsa)
- Mmp9 (matrix metallopeptidase 9): implicated via orthology, IEA based on MMP9 (Hsa)
- Ccl4 (C-C motif chemokine ligand 4): marker via orthology, IEA based on CCL4 (Hsa)
- Hmgb1l2 (high mobility group box 1 like 2): marker via orthology, IEA based on HMGB1 (Hsa)
- Cxcr6 (C-X-C motif chemokine receptor 6): marker via orthology, IEA based on CXCR6 (Hsa)
- Adamts13 (ADAM metallopeptidase with thrombospondin type 1 motif, 13): marker via orthology, IEA based on ADAMTS13 (Hsa)
- Bank1 (B-cell scaffold protein with ankyrin repeats 1): implicated via orthology, IEA based on BANK1 (Hsa)
- Ptgs2 (prostaglandin-endoperoxide synthase 2): marker via orthology, IEA based on PTGS2 (Hsa)
- RT1-Ba (RT1 class II, locus Ba): implicated via orthology, IEA based on HLA-DQA1 (Hsa)
- Ccl12 (C-C motif chemokine ligand 12): marker via orthology, IEA based on CCL2 (Hsa)
- Serpinf2 (serpin family F member 2): marker via orthology, IEA based on SERPINF2 (Hsa)
- Nat1 (N-acetyltransferase 1): implicated via orthology, IEA based on NAT2 (Hsa)
- Hmgb1l5 (high mobility group box 1 like 5): marker via orthology, IEA based on HMGB1 (Hsa)
- Ifng (interferon gamma): implicated via orthology, IEA based on IFNG (Hsa)
- Pecam1 (platelet and endothelial cell adhesion molecule 1): marker via orthology, IEA based on PECAM1 (Hsa)
- Cp (ceruloplasmin): marker via orthology, IEA based on CP (Hsa)
- Ager (advanced glycosylation end product-specific receptor): marker via orthology, IEA based on AGER (Hsa)
- Nat2 (N-acetyltransferase 2): implicated via orthology, IEA based on NAT2 (Hsa)
- Arpc2 (actin related protein 2/3 complex, subunit 2): marker via orthology, IEA based on ARPC2 (Hsa)
- Nat3 (N-acetyltransferase 3): implicated via orthology, IEA based on NAT2 (Hsa)
- Col3a1 (collagen type III alpha 1 chain): implicated via orthology, IEA based on Col3a1 (Mmu)
- Il23r (interleukin 23 receptor): implicated via orthology, IEA based on IL23R (Hsa)
- Fbn1 (fibrillin 1): implicated via orthology, IEA based on FBN1 (Hsa); IEA based on FBN1 (Hsa), Fbn1 (Mmu)
- Fli1 (Fli-1 proto-oncogene, ETS transcription factor): implicated via orthology, IEA based on Fli1 (Mmu)
- Ccl3 (C-C motif chemokine ligand 3): marker via orthology, IEA based on CCL3 (Hsa)
- Cxcr3 (C-X-C motif chemokine receptor 3): marker via orthology, IEA based on CXCR3 (Hsa)
- Hmgb1-ps8 (high-mobility group box 1, pseudogene 8): marker via orthology, IEA based on HMGB1 (Hsa)
- Cd86 (CD86 molecule): implicated via orthology, IEA based on CD86 (Hsa)
- Serpine1 (serpin family E member 1): marker via orthology, IEA based on SERPINE1 (Hsa)
- Chi3l1 (chitinase 3 like 1): marker via orthology, IEA based on CHI3L1 (Hsa)
- Hgf (hepatocyte growth factor): marker via orthology, IEA based on HGF (Hsa)
- Tslp (thymic stromal lymphopoietin): marker via orthology, IEA based on TSLP (Hsa)
- Il17a (interleukin 17A): marker via orthology, IEA based on IL17A (Hsa)
- Il1r1 (interleukin 1 receptor type 1): implicated via orthology, IEA based on IL1R1 (Hsa)
- Stat4 (signal transducer and activator of transcription 4): implicated via orthology, IEA based on STAT4 (Hsa)
- Selenop (selenoprotein P): marker via orthology, IEA based on SELENOP (Hsa)
- Slc11a1 (solute carrier family 11 member 1): implicated via orthology, IEA based on SLC11A1 (Hsa)
- Hmgb1-ps33 (high-mobility group box 1, pseudogene 33): marker via orthology, IEA based on HMGB1 (Hsa)
- Mmp1b (matrix metallopeptidase 1b (interstitial collagenase)): marker via orthology, IEA based on MMP1 (Hsa)
- Gstm2 (glutathione S-transferase mu 2): implicated via orthology, IEA based on GSTM1 (Hsa)
- Flt4 (Fms related receptor tyrosine kinase 4): marker via orthology, IEA based on FLT4 (Hsa)
- Cav1 (caveolin 1): marker via orthology, IEA based on CAV1 (Hsa) | implicated via orthology, IEA based on CAV1 (Hsa)
- Gpx3 (glutathione peroxidase 3): marker via orthology, IEA based on GPX3 (Hsa)
- Ccl20 (C-C motif chemokine ligand 20): marker via orthology, IEA based on CCL20 (Hsa)

Further genes annotated to more specific terms (17):
Jak2 Il10 Il17f Adipoq Tap2 Fcgr2a Ctss Tlr2 Irak1 Il25 Pgf Top2a Cxcl6 Tap1 Wrn Fcgr2al1 Cenpc

Disease: systemic scleroderma
A scleroderma that is characterized by fibrosis (or hardening) of the skin and major organs, as well as vascular alterations, and autoantibodies.
Identifier: DOID:418
Synonyms: progressive scleroderma; progressive systemic sclerosis; scleroderma syndrome; systemic sclerosis
Parent terms: is a scleroderma
Child terms with annotated genes: limited scleroderma (10); diffuse scleroderma (22)
